sphingolipid biosynthetic process
Saccharomyces cerevisiae S288C, Gene Ontology annotations

The chemical reactions and pathways resulting in the formation of sphingolipids, any of a class of lipids containing the long-chain amine diol sphingosine or a closely related base (a sphingoid).

Identifier: GO:0030148
Synonyms: sphingolipid anabolism; sphingolipid biosynthesis; sphingolipid formation; sphingolipid synthesis
Parent terms: is a sphingolipid metabolic process; is a lipid biosynthetic process
Child terms with annotated genes: glycosphingolipid biosynthetic process (3); ceramide biosynthetic process (9); sphingoid biosynthetic process (5)
Aspect: biological process
Evidence codes: IBA biological aspect of ancestor; IDA direct assay; IEA electronic annotation; IGI genetic interaction; IMP mutant phenotype; IPI physical interaction; RCA reviewed computational analysis; TAS traceable author statement

Genes annotated directly (24):
- ARV1 (sterol homeostasis protein ARV1): involved in, IMP PMID:18287539
- AUR1 (inositol phosphorylceramide synthase): involved in, IPI PMID:19726565; IMP PMID:9092515; IBA; RCA
- CSH1 (mannosylinositol phosphorylceramide synthase catalytic subunit CSH1): involved in, IMP PMID:12954640
- ELO1 (fatty acid elongase ELO1): involved in, IBA
- ELO2 (fatty acid elongase ELO2): involved in, IMP PMID:9211877; IBA
- ELO3 (fatty acid elongase ELO3): involved in, IMP PMID:9211877; IBA
- FLC1 (flavin adenine dinucleotide transporter): involved in, IGI with FLC2, FLC3, YOR365C PMID:27462707; IBA
- FLC2 (flavin adenine dinucleotide transporter FLC2): involved in, IGI with FLC3, YOR365C, FLC1 PMID:27462707; IBA
- FLC3 (putative flavin adenine dinucleotide transporter): involved in, IGI with FLC2, YOR365C, FLC1 PMID:27462707; IBA
- IFA38 (ketoreductase): involved in, IMP PMID:23263984; IEA
- IPT1 (inositolphosphotransferase): involved in, IGI with SKN1 PMID:15792805; IBA; RCA
- KEI1 (Kei1p): involved in, IPI PMID:19726565; IBA
- LCB1 (serine C-palmitoyltransferase LCB1): involved in, IMP PMID:1556075; RCA
- LCB2 (serine C-palmitoyltransferase LCB2): involved in, IMP PMID:1556075; IMP PMID:1556076; RCA
- LCB3 (sphinganine kinase LCB3): involved in, TAS PMID:10563329; IEA; RCA
- PHS1 (enoyl-CoA hydratase PHS1): involved in, IMP PMID:18272525; IBA
- SKN1 (beta-glucan synthesis-associated protein SKN1): involved in, IGI with IPT1 PMID:15792805; IMP PMID:15792805
- SUR1 (mannosylinositol phosphorylceramide synthase catalytic subunit SUR1): involved in, IMP PMID:12954640
- SUR2 (sphingosine hydroxylase): involved in, IEA; RCA
- SVF1 (Svf1p): acts upstream of or within, IGI with NVJ2 PMID:36897280; IMP PMID:36897280
- TSC10 (3-dehydrosphinganine reductase): involved in, IDA PMID:16431155; IDA PMID:35667415; IDA PMID:9804843; IMP PMID:9804843; 3 more
- TSC11 (TORC2 complex subunit TSC11): involved in, IMP PMID:9804843
- YOR365C (putative flavin adenine dinucleotide transporter): involved in, IGI with FLC2, FLC3, FLC1 PMID:27462707; IBA
- YSR3 (sphinganine kinase YSR3): involved in, IMP PMID:9353337; IEA; RCA

Genes annotated directly: involved in, RCA (6):
- DPL1 (sphinganine-1-phosphate aldolase DPL1)
- LCB4 (sphinganine kinase LCB4)
- LCB5 (sphinganine kinase LCB5)
- SCS7 (fatty acid alpha-hydroxylase)
- YDC1 (alkaline dihydroceramidase)
- YPC1 (phytoceramidase)

Complexes and other annotated entities (3):
- Acyl-CoA ceramide synthase complex: involved in, RCA
- Mannosyl phosphorylinositol ceramide synthase SUR1-CSG2: involved in, RCA
- Inositol phosphorylceramide synthase complex: involved in, IPI PMID:19726565

Further genes annotated to more specific terms (5):
LAC1, ISC1, LIP1, LAG1, CSG2
